Organism: Rattus norvegicus
Source: Gene Ontology annotations
Aspect: biological process
Evidence codes: IDA direct assay; IEA electronic annotation; ISO sequence orthology; ISS sequence or structural similarity

Genes annotated directly (4):
- Gba1 (glucosylceramidase beta 1): acts upstream of or within, ISO
- Ndp (norrin cystine knot growth factor NDP): acts upstream of or within, ISO
- Clu (clusterin): involved in, ISS; ISO
- Csf1r (colony stimulating factor 1 receptor): involved in, IDA PMID:16673407; IEA; ISO

Genes annotated directly: involved in, ISO (5):
Csf1, Trem2, Il33, Il34, Cx3cl1

GO term: microglial cell proliferation
The expansion of a microglial cell population by cell division.
Identifier: GO:0061518
Parent terms: is a glial cell proliferation; is a macrophage proliferation
